Cucumis melo var. makuwa: curated Gene Ontology annotations
Source: UniProt-GOA
Evidence codes: ISS sequence or structural similarity

RNA binding (molecular function, GO:0003723)
- eIF4E (Eukaryotic translation initiation factor 4E-1): enables, ISS

translation initiation factor activity (molecular function, GO:0003743)
- eIF4E: enables, ISS

cytoplasm (cellular component, GO:0005737)
- eIF4E: located in, ISS

nucleus (cellular component, GO:0005634)
- eIF4E: located in, ISS

defense response to virus (biological process, GO:0051607)
- eIF4E: involved in, ISS

translational initiation (biological process, GO:0006413)
- eIF4E: involved in, ISS
